# Hnrnpul1 (heterogeneous nuclear ribonucleoprotein U-like 1)

Organism: Mus musculus
Source: RegNetwork

Targets (65):
- Atrip (ATR interacting protein)
- Ccar1 (cell division cycle and apoptosis regulator 1)
- Cdc40 (cell division cycle 40)
- Clp1 (CLP1, cleavage and polyadenylation factor I subunit)
- Cpsf1 (cleavage and polyadenylation specific factor 1)
- Cpsf2 (cleavage and polyadenylation specific factor 2)
- Cpsf3 (cleavage and polyadenylation specificity factor 3)
- Cpsf7 (cleavage and polyadenylation specific factor 7)
- Cstf2 (cleavage stimulation factor, 3' pre-RNA subunit 2)
- Cstf3 (cleavage stimulation factor, 3' pre-RNA, subunit 3)
- Dhx38 (DEAH-box helicase 38)
- Dhx9 (DExH-box helicase 9)
- Eftud2 (elongation factor Tu GTP binding domain containing 2)
- Gtf2f1 (general transcription factor IIF, polypeptide 1)
- Gtf2f2 (general transcription factor IIF, polypeptide 2)
- Hnrnpa0 (heterogeneous nuclear ribonucleoprotein A0)
- Hnrnpa2b1 (heterogeneous nuclear ribonucleoprotein A2/B1)
- Hnrnpf (heterogeneous nuclear ribonucleoprotein F)
- Hnrnpu (heterogeneous nuclear ribonucleoprotein U)
- Lmna (lamin A)
- Lsm2 (LSM2 homolog, U6 small nuclear RNA and mRNA degradation associated)
- Ncbp1 (nuclear cap binding protein subunit 1)
- Ncbp2 (nuclear cap binding protein subunit 2)
- Pcbp1 (poly(rC) binding protein 1)
- Pcbp2 (poly(rC) binding protein 2)
- Polr2b (polymerase (RNA) II (DNA directed) polypeptide B)
- Polr2d (polymerase (RNA) II (DNA directed) polypeptide D)
- Polr2e (polymerase (RNA) II (DNA directed) polypeptide E)
- Polr2f (polymerase (RNA) II (DNA directed) polypeptide F)
- Polr2g (polymerase (RNA) II (DNA directed) polypeptide G)
- Polr2h (polymerase (RNA) II (DNA directed) polypeptide H)
- Polr2i (polymerase (RNA) II (DNA directed) polypeptide I)
- Polr2j (polymerase (RNA) II (DNA directed) polypeptide J)
- Polr2k (polymerase (RNA) II (DNA directed) polypeptide K)
- Polr2l (polymerase (RNA) II (DNA directed) polypeptide L)
- Prpf4 (pre-mRNA processing factor 4)
- Prpf6 (pre-mRNA splicing factor 6)
- Prpf8 (pre-mRNA processing factor 8)
- Rbm5 (RNA binding motif protein 5)
- Sf3a1 (splicing factor 3a, subunit 1)
- Sf3a3 (splicing factor 3a, subunit 3)
- Sf3b1 (splicing factor 3b, subunit 1)
- Sf3b2 (splicing factor 3b, subunit 2)
- Sf3b3 (splicing factor 3b, subunit 3)
- Sf3b4 (splicing factor 3b, subunit 4)
- Sf3b5 (splicing factor 3b, subunit 5)
- Sf3b6 (splicing factor 3B, subunit 6)
- Smc1a (structural maintenance of chromosomes 1A)
- Snrnp200 (small nuclear ribonucleoprotein 200 (U5))
- Snrnp40 (small nuclear ribonucleoprotein 40 (U5))
- Snrnp70 (small nuclear ribonucleoprotein 70 (U1))
- Snrpa1 (small nuclear ribonucleoprotein polypeptide A')
- Snrpd1 (small nuclear ribonucleoprotein D1)
- Snrpd3 (small nuclear ribonucleoprotein D3)
- Snrpf (small nuclear ribonucleoprotein polypeptide F)
- Snrpg (small nuclear ribonucleoprotein polypeptide G)
- Srsf1 (serine and arginine-rich splicing factor 1)
- Srsf11 (serine and arginine-rich splicing factor 11)
- Srsf6 (serine and arginine-rich splicing factor 6)
- Srsf9 (serine and arginine-rich splicing factor 9)
- Stn1 (STN1, CST complex subunit)
- Sugp1 (SURP and G patch domain containing 1)
- U2af1 (U2 small nuclear ribonucleoprotein auxiliary factor (U2AF) 1)
- U2af2 (U2 small nuclear ribonucleoprotein auxiliary factor (U2AF) 2)
- Upf3b (UPF3 regulator of nonsense transcripts homolog B (yeast))
